# PMC9051620-mmc6.xlsx-B Disease Gene lists-Tamaresis 2014 allAb UP 398

Organism: Homo sapiens
Source: Enrichr library Rummagene signatures
Set type: gene sets mined from supplementary tables of open-access papers
Resource: https://rummagene.com/

Labelled up (347):
AAAS, ABHD12, ABHD14B, ABTB1, ACD, ACTG2, ADAT3, ADRM1, AGRN, AKT2, ALDH16A1, ALG3, ANAPC2, AP2A1, APEX2, APOD, ARF3, ARFIP2, ARHGDIA, ARPC4, ARRDC1, ATP13A1, ATP13A2, AVPI1, B4GALT1,
BAIAP2, BANF1, BBLN, BCAM, BCKDK, BCL3, BCL9L, BGN, BICRA, BSG, BTBD2, BTG2, C1QA, C1QTNF1, CCDC124, CCL18, CCL3, CCL3L1, CCL3L3, CD37, CD74, CDC42EP1, CDC42EP4, CDK16, CDR2L,
CENPB, CERCAM, CHMP6, CHST12, CHST14, CIAO3, CITED4, CLEC3B, CLIP3, CLN3, CLPTM1, CNN1, CNOT3, COL6A1, COPE, CORO1B, CPTP, CREB3L1, CRIP2, CSRNP1, CTF1, CTSW, CTXN1, CYB561A3, CYB561D2,
DCAF15, DCHS1, DGKQ, DHRS13, DMWD, DOT1L, DPP7, DUSP1, DXO, EEFSEC, EFHD2, EGR1, ELK1, ELMO3, ELN, EML3, EMP3, EPHX1, EPPK1, ERI3, FAM3A, FARSA, FASN, FIZ1, FKBP8,
FLYWCH1, FOS, FOSB, FOXP4, FURIN, FXYD1, FXYD5, G6PC3, G6PD, GAS2L1, GHDC, GIGYF1, GP1BB, GPAA1, GPR153, GPR157, GPSM3, GRINA, GRWD1, GYS1, HECTD3, HELZ2, HGH1, HMGA1, IDUA,
IER2, IER3, IGFBP6, IGSF8, INO80B, ISYNA1, ITGA5, ITGB4, JMJD8, JOSD2, JUNB, KCTD13, KIAA2013, KLF16, LAMC3, LDOC1, LMF2, LPCAT4, LRRC61, LTBP4, MAF1, MAFK, MAP1LC3A, MAP1S, MAP2K3,
MAP3K11, MAPK3, MAPK7, MAPKAPK2, MBD3, MBD6, MCRIP1, MCRS1, MED16, MELTF, MEN1, MEPCE, MGRN1, MIB2, MICOS10-NBL1, MOSPD3, MTCL2, MTFP1, MTSS2, MXRA8, MYADM, MYPOP, NAPA, NAT14, NBL1,
NCLN, NECAB3, NOTCH3, NR4A1, NRGN, NRM, NRSN2, NUAK2, NUCB1, OCEL1, OTUB1, PAK4, PALM, PAM16, PAXX, PCDHGA1, PCGF1, PCGF2, PCIF1, PDLIM7, PDZK1IP1, PEX14, PHLDB3, PIK3R2, PIM3,
PIP5K1C, PKN1, PLD3, PLEC, PLSCR3, PLTP, PNKD, PNPLA6, POLRMT, PPDPF, PPP1R15A, PPP1R18, PPP4C, PRAF2, PRF1, PRKCSH, PRR14, PRRC2A, PRRT1, PRSS8, PTP4A3, PTPA, PTPN23, PTPRCAP, RAB1B,
RAB1C, RAB4B, RABAC1, RABGGTA, RAC2, RAD23A, RAMP2, RAVER1, RBCK1, RCN3, RFNG, RGMA, RHBDD2, RHOB, RHOG, RIN3, RNF26, RRP7A, RRP7BP, RUSF1, SACK1H, SAMHD1, SBNO2, SCAMP4, SERPINE1,
SERTAD1, SF3A2, SFN, SH3BGRL3, SH3GL1, SHARPIN, SHKBP1, SLC27A1, SLC33A2, SLC35A2, SLC38A10, SLC48A1, SLC4A2, SLC67A1, SLC75A1, SLC7A5, SLX1A, SLX1B, SMIM29, SMTN, SMYD5, SOCS3, SOD3, SORBS3, SOX13,
SPACDR, SPRYD4, SPSB1, SPTAN1, SREBF1, STARD10, STING1, STRN4, STXBP2, SUN1, SUZ12, SYDE1, TADA3, TBC1D10B, TCIRG1, TECR, TESK1, TFEB, TGFB1, THAP7, TLCD1, TLE2, TMEM161A, TMEM176A, TMEM39B,
TMEM54, TMUB1, TP53I13, TPSAB1, TPSB2, TRADD, TRAPPC1, TREX1, TRIM47, TRPT1, TSLIG3C, TYMP, UBALD1, UBALD2, UBXN11, UBXN6, UCKL1, UCP2, USP21, VAMP2, VARS1, VAT1, VSIR, VWA1, WDR90,
WFS1, XAB2, XYLT2, YDJC, YIF1B, YIPF2, YIPF3, ZBTB45, ZBTB7B, ZDHHC12, ZDHHC24, ZFP36, ZFPL1, ZFPM1, ZNF385A, ZNF467, ZNF574, ZNF579, ZNF580, ZNF628, ZNF880, ZYX

Study: PMC9051620
